Organism: Homo sapiens
Source: Enrichr library lncHUB lncRNA Co-Expression
Set type: genes whose expression correlates most with the named gene across public RNA-seq samples
Resource: https://amp.pharm.mssm.edu/lnchub/

Genes (100):
ABCC4 ACACA ACAD8 ADPRM ADRB1 ALDH1A3 ARHGAP6 ARHGEF26 BANK1 BEND4 BHLHA15 CAMKK2 CHRM1 CHRNA2 CPNE4 CREB3L4 DHRS7 DMXL1 ENDOD1 ENTPD5 EPHA6 FAAH FAM3B FOXA1 GABRG3
GLB1L3 GOLM1 H2AJ HLCS HOXB13 KLK3 KLK4 LRRC26 MBOAT2 MCCC2 MESP1 MIA3 MIOS MIPEP MON1B MTARC1 NAAA NCAPD3 NEDD4L NKX3-1 NLRP8 NWD1 OR51E2 OR52I1 OR52I2
PDLIM5 PHF8 PLPP6 PMEPA1 PNPLA7 POTEB3 POTEG POTEH POTEM PPP3CA PRAC2 PRIM2 PRR16 RCAN3 RDH11 RLN1 RNF41 RPS6KC1 RWDD2A SEC22C SIM2 SLC2A12 SLC30A4 SLC45A3 SLC4A4
SMIM21 SMS SORD SPDEF SPON2 STEAP1 STEAP2 TBL1Y TBPL1 TIGD6 TMEFF2 TMEM210 TMPRSS2 TRIM36 TRIM68 TRPM4 TRPM8 TRPV6 TTC6 TUT7 TXNDC16 YIPF1 ZBTB10 ZNF350 ZNF613

Gene set: LINC01866
